Organism: Homo sapiens
Source: ChEA3 tissue library, brain
Content: genes co-expressed with the factor in samples of this tissue

Co-expressed genes (300):
RAX, SKIDA1, IRS4, GPC3, NR6A1, OTX2, SHISA2, SALL4, CAPN6, TRA2A, RP6-24A23.6, PAMR1, SFRP1, FZD5, SINHCAF, EFNA5, EIF2S3, TULP1, SALL2, PARD6B, SAR1A, EIF4EP2, ARID3C, FANCD2, LIN28A,
CCNG1, LMAN1, SET, GREB1L, PLSCR2, RP11-51C14.1, PTBP2, PAN3, TMEM41B, OCLN, SBNO1, TMEM209, RP11-111F16.2, CXADR, EIF4E, ZIC2, BAG4, AASS, MCRIP2P1, CHP1, RPS16P9, TJP3, MFAP2, FIGN, KRT19P1,
BCAT1, LRP2, ARID2, WTAP, PIAS1, OR7E105P, LL22NC03-22A12.9, RPS17P13, MTHFD2P5, NUP43, TRAV13-1, OR10J1, CYCSP35, RPS4XP15, KRT74, RP11-572P18.1, HSP90AB1, MMP26, RTP2, TRMT112P3, ZFHX4, TMED4, SCUBE3, SERINC5, HNRNPA1,
IAH1, ZNF286A, SIX3, REST, ANP32E, HNRNPH1, BHLHA9, AC093106.6, PPP1CB, ENO1, LDHAP4, RBBP4P1, C1orf56, SEMA6A, C1orf174, STRN3, HMGB2, CAPZA1, MIER1, PDCD4, TIA1, AC007790.4, ACTN3, GEMIN2P2, GEMIN2,
CENPL, CSNK1A1, CEMIP2, CNOT9, ADAM10, NONO, TRIM59, ACTG1P11, ACTG1P2, WEE1, ZNF807P, YWHAE, CTB-162E12.1, ATP5MC2, LSM12, LGSN, DAAM1, SRP9, MCOLN2, ANKRD10, PRTG, CKS2, G6PC1, TSSC2, G3BP1,
SLC2A14, TGFBR1, MRPL42, NDE1P2, AURKA, EPHA1, LEKR1, ARF6, PAFAH1B2, FRZB, TMEM236, SNRPFP1, LYL1, LTA4H, PRND, PTPN7, CBX5, XKR5, SLX4IP, CLEC4C, CCDC200, MTCYBP7, ZNF662, HS3ST3B1, ADNP,
C18orf54, TMEM33, TOR1AIP2, SOX11, COX5BP3, LINC02694, PLK1, XRCC5, PTPN13, USP44, AJUBA, RPL3, USP22, JKAMP, THUMPD1, TOM1L1, HSP90AA1, UBE3D, ENO3, PAICS, MUM1, ZNF738, ZNF518B, SCUBE1, EYA3,
EML4, FOXA3, SSBP2, AMD1P4, MTF2, GSTP1, UGT3A2, PTGIS, SLC30A2, RP13-198D9.4, MYO3B, CAVIN4, SHISAL2A, CNN2P4, SRARP, RAD52, TLK1, MEST, SH2D6, IGDCC4, TIAL1, XRRA1, EIF4EBP2, ABCC6, NUSAP1,
ARID3B, MAPK1IP1L, MMS22L, TSPAN6, ACTBP6, BARD1, AC073551.1, RP11-72H11.1, CLDN12, C9orf72, MOB1A, NOS2, TP53, RPS3A, AGAP13P, RPS11, TLE3, H4C15, TBL1XR1, RO60, MDM4, AC109486.1, CASP14, QTRT1P1, UGT2A1,
RPL7, COX6B2, LCLAT1, TRAPPC2, TMEM88, PRDM14, N4BP2, SLC7A8, KLRK1, CCNC, ACSM3, NARS2, FCRLA, RP11-371A22.1, LIM2, THRAP3, RPL3P2, DEPDC1, LIX1, RAP2C, OTOA, RP11-333E13.4, ILK, AC004076.7, HCAR1,
ECT2, WDR62, SLC5A4, ACER1, MZB1, PDE6A, LAMA1, IL12B, SLC22A11, DMRTA1, TGIF1, IGF1R, CYP1A2, IGF2BP3, MEIOC, DCLRE1C, HBP1, DSN1, EEF1GP1, CD180, CLLU1, AC005307.3, AEBP2, RP11-217O12.1, NAALAD2,
TIMM23B, IQCF3, KIF23, TOB1, GPX8, EIF3E, ZNF521, ZNF121, CRACR2A, PPP6R3, TMEM105, SBK2, NANOG, CENPK, SRSF6, DCUN1D4, NKX2-1, CCDC142, FBLN1, TTK, ZNF665, NIPAL1, RNF223, CTNNB1, PCNP

Transcription factor: FEZF1 (FEZ family zinc finger 1)
